microRNA set: SRSF2
Species: Homo sapiens
Database: miEAA, NPInter mature

microRNAs (99):
hsa-miR-582-3p hsa-miR-212-5p hsa-miR-200b-5p hsa-miR-378h hsa-miR-132-3p hsa-miR-424-5p hsa-miR-520e-3p hsa-miR-4735-5p hsa-miR-106b-3p hsa-miR-3167 hsa-miR-146b-5p hsa-miR-497-3p hsa-miR-106a-3p hsa-miR-4295 hsa-miR-185-3p hsa-miR-93-3p hsa-miR-378e hsa-miR-520c-3p hsa-miR-454-3p hsa-miR-134-5p hsa-miR-146a-3p hsa-miR-301a-3p hsa-miR-500b-5p hsa-miR-30e-3p hsa-miR-7-2-3p
hsa-miR-320d hsa-miR-302a-3p hsa-miR-18b-5p hsa-miR-378d hsa-miR-876-5p hsa-miR-409-5p hsa-miR-130b-3p hsa-miR-374b-3p hsa-miR-221-3p hsa-miR-613 hsa-miR-302e hsa-miR-378a-5p hsa-miR-655-3p hsa-miR-299-3p hsa-miR-16-1-3p hsa-miR-519d-3p hsa-miR-412-3p hsa-miR-378c hsa-miR-21-3p hsa-miR-3666 hsa-miR-374a-3p hsa-miR-103a-2-5p hsa-miR-320b hsa-miR-133b hsa-miR-526b-3p
hsa-miR-490-3p hsa-miR-323a-3p hsa-miR-410-3p hsa-miR-301b-3p hsa-miR-378f hsa-miR-3118 hsa-miR-20b-3p hsa-miR-200c-3p hsa-miR-186-3p hsa-miR-195-3p hsa-miR-520a-5p hsa-miR-302b-3p hsa-miR-378b hsa-miR-422a hsa-miR-18a-3p hsa-miR-493-5p hsa-miR-222-3p hsa-miR-375-3p hsa-miR-543 hsa-miR-338-3p hsa-miR-744-3p hsa-miR-7153-5p hsa-miR-378i hsa-miR-4429 hsa-miR-665
hsa-miR-1197 hsa-miR-520b-3p hsa-miR-494-3p hsa-miR-1298-5p hsa-miR-429 hsa-miR-374c-5p hsa-miR-384 hsa-miR-373-3p hsa-miR-485-3p hsa-miR-520d-5p hsa-miR-224-5p hsa-miR-369-3p hsa-miR-302d-3p hsa-miR-590-3p hsa-miR-371a-3p hsa-miR-372-3p hsa-miR-130a-3p hsa-miR-539-3p hsa-miR-320c hsa-miR-15b-5p hsa-miR-362-5p hsa-miR-127-5p hsa-miR-452-3p hsa-miR-193b-3p
